# Gastrulation R-HSA-9758941

Organism: Homo sapiens
Source: Enrichr library Reactome 2022
Set type: genes taking part in a curated pathway
Resource: https://reactome.org/download-data

Genes (17):
TRIM33 NANOG SMAD4 TP63 TBPL2 SMAD2 EOMES LEF1 MIXL1 TBXT SMAD3 TCF7 FOXH1 CTNNB1 GSC SOX2 BMP4
